# regulation of epidermal growth factor receptor signaling pathway

Organism: Xenopus laevis
Source: Gene Ontology annotations
Aspect: biological process
Evidence codes: IEA electronic annotation

Any process that modulates the frequency, rate or extent of epidermal growth factor receptor signaling pathway activity.

Genes annotated directly (3):
- rhbdf1.S (rhomboid 5 homolog 1 S homeolog): acts upstream of or within, IEA
- rhbdf2.L (rhomboid 5 homolog 2 L homeolog): acts upstream of or within, IEA
- rhbdf2.S (rhomboid 5 homolog 2 S homeolog): acts upstream of or within, IEA

Further genes annotated to more specific terms (1):
zgpat.L

Identifier: GO:0042058
Synonyms: regulation of EGF receptor signaling pathway; regulation of EGF receptor signalling pathway; regulation of EGFR signaling pathway
Parent terms: is a regulation of ERBB signaling pathway
Regulates: regulates epidermal growth factor receptor signaling pathway
Child terms with annotated genes: negative regulation of epidermal growth factor receptor signaling pathway (1)
